PMC7466665 F3
Homo sapiens, Enrichr library PFOCR Pathways 2023

Study: PMC7466665
Set type: genes read from a pathway figure of a published paper
Resource: https://pfocr.wikipathways.org/

Genes (12):
LATS1 ARG1 SAV1 FGF2 TAFAZZIN MST1 RUNX2 LATS2 CXCL9 CD86 ANGPT1 LPA
